# Polr2h (polymerase (RNA) II (DNA directed) polypeptide H)

Organism: Mus musculus
Source: RegNetwork

Targets (181):
Adcy1, Adcy10, Adcy2, Adcy3, Adcy4, Adcy5, Adcy6, Adcy7, Adcy8, Adcy9, Ak3, Bdp1, Brf1, Brf2, Brix1, C80913, Cavin1, Ccar1, Ccnh, Ccnt1, Cdc40, Cdk7, Clp1, Cpsf1, Cpsf2,
Cpsf3, Cpsf7, Cstf2, Cstf3, Ctdp1, Ctps1, Ctps2, Dgcr8, Dhx38, Dhx9, Dkc1, Drosha, Eftud2, Ell, Eloa, Elob, Eloc, Emg1, Entpd1, Entpd2, Entpd3, Entpd8, Ercc2, Ercc3, Ercc5,
Ercc6, Ercc8, Ethe1, Gar1, Gch1, Gtf2a1, Gtf2b, Gtf2e1, Gtf2f1, Gtf2f2, Gtf2h3, Gtf2h4, Gtf3c1, Gtf3c3, Gtf3c4, Gucy1a1, Gucy1a2, Gucy1b1, Gucy1b2, Gucy2c, Gucy2d, Gucy2e, Gucy2f, Hnrnpa0, Hnrnpa2b1,
Hnrnpf, Hnrnpu, Hnrnpul1, Imp3, Itpa, Lsm2, Lzts1, Mettl3, Mnat1, Mocs1, Nanog, Ncbp1, Ncbp2, Nelfb, Nelfe, Nfib, Nhp2, Nip7, Nme1, Nme2, Nme3, Nme4, Nme5, Nme6, Nme7,
Npr1, Npr2, Ntpcr, Nudt2, Pbdc1, Pcbp1, Pcbp2, Pklr, Pkm, Pno1, Pnpt1, Polr1a, Polr1b, Polr1c, Polr1h, Polr2b, Polr2d, Polr2e, Polr2f, Polr2g, Polr2i, Polr2j, Polr2k, Polr2l, Polr3a,
Polr3b, Polr3d, Polr3e, Polr3f, Polr3g, Polr3h, Polr3k, Prpf4, Prpf6, Prpf8, Rbm5, Rngtt, Rnmt, Rrn3, Sf3a1, Sf3a3, Sf3b1, Sf3b2, Sf3b3, Sf3b4, Sf3b5, Sf3b6, Smc1a, Snapc1, Snapc2,
Snapc3, Snrnp200, Snrnp40, Snrnp70, Snrpa1, Snrpd1, Snrpd3, Snrpf, Snrpg, Srsf1, Srsf11, Srsf6, Srsf9, Ssb, Sugp1, Supt4a, Supt5, Taf1, Taf1b, Taf1c, Taf4, Taf6, Taf9, Tbp, Tcea1,
Ttf1, U2af1, U2af2, Upf3b, Xab2, Zfp143
